L-alanine
Homo sapiens, DSigDB

Evidence: text mining of abstracts

Genes named with it (186):
- AAA1: PMID 22835150, 21554542, 20693326, 22753067, 20455326, 22079764
- AATF: PMID 19774505, 23314277, 23810366, 22021186, 19883723, 23840704
- ABCA1: PMID 20811983, 21586796, 22025646, 22042085, 25089524, 24676858
- ACKR5: PMID 19904929, 19904929, 21463673, 23717970, 23830366, 22157544
- ACOX2: PMID 21643973, 22728135, 20460111, 20460111, 20858431, 22479457
- ACP2: PMID 21685385, 24400087, 23500543, 21586576, 24080681, 22435826
- ADCY8: PMID 23077041, 20971846, 22645992, 23702564, 21163968, 21895628
- AFP (alpha fetoprotein): PMID 20453925, 22532305, 21819541, 21470833, 22814828, 23860838
- AGT (angiotensinogen): PMID 24817179, 22899049, 23982935, 24772488, 24718375, 23956997
- AKR1B1: PMID 22790942, 22167351, 20515113, 21185307, 21383160, 23572974
- ALB: PMID 20799634, 23288556, 23542417, 20660598, 21445111, 24656903
- ALDH1B1: PMID 23053019, 24931816, 23295226, 23295226, 23603744, 22574886
- APP: PMID 21868378, 21590744, 21590744, 23349821, 20691234, 20691234
- APRT: PMID 24013634, 20217188, 22081394, 21945490, 23192044, 20884265
- ARX: PMID 24727054, 21108397, 24236044, 24236044, 20384723, 21204215
- ASRGL1: PMID 21278383, 22126489, 20014183, 22042278, 23922725, 21771700
- ATM: PMID 22302936, 23836881, 23891091, 23449221, 24753253, 21765472
- ATP1A3: PMID 24285524, 20649465, 20226184, 21489262, 23097092, 20587330
- ATP1B1: PMID 22989753, 23106515, 20599533, 20545845, 22832783, 22835150
- ATP8A2: PMID 20956591, 22233458, 22248356, 22442375, 22803830, 19878433
- ATR: PMID 23395606, 21908846, 23178497, 23934994, 24741006, 24555845
- AURKB (aurora kinase B): PMID 22248356, 24382889, 22331412, 21573979, 24194533, 21083898
- AURKC: PMID 23155463, 22523075, 21768102, 21768102, 21987589, 21987589
- BBS9 (Bardet-Biedl syndrome 9): PMID 21246226, 24374350, 24410332, 21035811, 20607854, 22393741
- BCL2: PMID 21953453, 23996493, 23451106, 23830366, 21317286, 22096607
- CASP3: PMID 22159225, 24216307, 22519734, 21971650, 23442976, 22109881
- CBLL2: PMID 21655279, 19846531, 22307522, 20353940, 24422669, 21090589
- CBX8: PMID 22828810, 22828810, 21238457, 22542392, 21211538, 21211538
- CD4: PMID 20185346, 23537147, 23209523, 23100255, 20974843, 23658524
- CD8A: PMID 19949079, 24636289, 19653860, 24307821, 24224701, 23376065
- CDK1: PMID 21784501, 23264621, 21123961, 21195118, 20362450, 21768102
- CDK2: PMID 21455289, 23933132, 22331465, 23853094, 21765472, 20368335
- CDT1: PMID 22454528, 22140117, 24129190, 22695718, 22695718, 23388716
- CFB: PMID 24588124, 24047021, 24730126, 19671728, 20862781, 23349050
- CHUK: PMID 23506214, 20068038, 20068038, 24066166, 20176108, 20925653
- CPQ: PMID 19822151, 21481591, 24203337, 25013936, 24480653, 21640431
- CROT (carnitine O-octanoyltransferase): PMID 24749772, 23064754, 21549123, 22718632, 23572518, 22251627
- CSF2: PMID 23637126, 20174897, 23564115, 22079192, 22847887, 22362783
- CSF2RA: PMID 22645992, 20214400, 22590601, 22590601, 20448219, 20448219
- CSH1: PMID 19591980, 23532960, 20662453, 20662453, 22235805, 24480653
- CSN2: PMID 22420404, 21296933, 24020295, 20078884, 24063632, 20181781
- CYCS: PMID 20534569, 23899348, 22365930, 22519734, 20525945, 20705660
- CYGB: PMID 20697607, 21740076, 21454614, 22208729, 22004125, 23817788
- CYP2B6 (cytochrome P450 family 2 subfamily B member 6): PMID 23665929, 22208729, 21788474, 23817788, 21875028, 24564366
- CYP2C8: PMID 24350826, 21740076, 20698928, 23770120, 21545219, 23586993
- CYREN: PMID 24605541, 22447731, 20843715, 23195138, 24471754, 20372923
- CYSLTR2: PMID 22100461, 21388146, 21471193, 23733420, 24880860, 20958291
- DDR2: PMID 23650358, 23606629, 20231439, 20651930, 20235151, 20009512
- DECR1: PMID 24339368, 21515783, 21278273, 21865082, 22983304, 19948736
- DHRS9 (dehydrogenase/reductase 9): PMID 20518570, 24628911, 21246226, 23824183, 24878961, 20925653
- DPP4: PMID 24719424, 23193172, 22695086, 24307836, 24307836, 23637126
- EFEMP2: PMID 24194533, 23510371, 22639060, 24045948, 21299528, 22042377
- EGF: PMID 20507979, 21047778, 21757702, 22923485, 22505024, 24223149
- EGFR (epidermal growth factor receptor): PMID 25005938, 21411993, 22157759, 22092409, 23334261, 21777610
- EP300: PMID 20041807, 20471956, 20937289, 21357426, 21357426, 21273441
- EPHB2: PMID 21447633, 22042085, 23525115, 23720348, 20237148, 20471811
- ERVW-1: PMID 20573818, 20481578, 24075869, 22829767, 23621782, 21880764
- F3: PMID 24438112, 21246226, 20397659, 21354228, 22188511, 23178443
- F9: PMID 22177572, 22084659, 22736773, 19930442, 23617568, 21311165
- FN1: PMID 22240293, 20947497, 21840989, 23085623, 22560905, 21224395
- FOXL2: PMID 20222838, 19819892, 19929410, 23441113, 24030029, 24030029
- G6PC1: PMID 24766192, 24766192, 21771972, 19340598, 24471913, 24471913
- GCG (glucagon): PMID 22893257, 21165811, 20184794, 22360430, 22660901, 24199154
- GCK: PMID 22771378, 22307500, 22307500, 24723372, 24723372, 21908602
- GGT2P: PMID 22996053, 21443516, 24380753, 24438112, 21586334, 19876714
- GINS1: PMID 19766092, 22288938, 20443124, 23637401, 24327170, 20619625
- GPX1: PMID 21956838, 23717625, 21667093, 20448084, 21414373, 20620489
- GSTK1: PMID 21193049, 22449965, 22730324, 21237222, 23086950, 22302998
- HBB (hemoglobin subunit beta): PMID 20206545, 23638175, 23918457, 22539347, 20834187, 20430220
- HFE: PMID 21354228, 21331815, 20415782, 22265917, 22265917, 23623710
- HFM1: PMID 22140117, 22392978, 21349834, 21840995, 24723920, 22020100
- HK1: PMID 21320432, 21362619, 21059661, 21084310, 21908602, 19892921
- HMOX1: PMID 24388806, 24187832, 20117814, 23871787, 21115498, 21115498
- HOXD13 (homeobox D13): PMID 22161087, 21782042, 24038517, 24038517, 22406499, 20974300
- HPD: PMID 24248258, 24020354, 21888991, 21762218, 22655051, 20573818
- HSD11B1: PMID 22136882, 23327188, 24381623, 24454345, 22960895, 21063487
- HSD17B6: PMID 21931773, 23871787, 21540484, 21472017, 22650604, 23586401
- HSPA4: PMID 24391770, 24408033, 21656889, 21808014, 21085490, 24428437
- HSPB2: PMID 22272318, 22357851, 22357851, 20225272, 22422341, 24524905
- IDE: PMID 23623971, 24532007, 25020587, 21063101, 24091664, 24444018
- IFNA1: PMID 22113774, 20686031, 21303487, 23139419, 24847715, 23663880
- IFNG: PMID 20399148, 23390963, 19653860, 21303487, 20036106, 24331635
- IGFBP1 (insulin like growth factor binding protein 1): PMID 20875825, 21040412, 22654873, 20643654, 20076942, 23445819
- IKBKG: PMID 23439386, 20727405, 22311068, 22311068, 22547037, 22252936
- IL10: PMID 20462497, 22209949, 22209949, 24732062, 23865518, 23351361
- IL2 (interleukin 2): PMID 23977204, 20471366, 19653860, 23351361, 23213206, 23922725
- IL27: PMID 20462497, 23390294, 22487722, 21822257, 21822257, 21691280
- IL3: PMID 21622220, 20174897, 20174897, 24794231, 23717580, 20353940
- IL4: PMID 24618680, 24618680, 22209949, 21382408, 19653860, 23595134
- IL6: PMID 23324083, 22561375, 22086211, 21683687, 21731444, 23381720
- INS: PMID 20663888, 20663888, 24722677, 21533180, 21212092, 24022866
- IRF6: PMID 21337476, 22128186, 23342088, 23498057, 20510162, 22817460
- ISYNA1: PMID 22480310, 22564261, 22378773, 22666356, 24476787, 19925457
- ITIH4 (inter-alpha-trypsin inhibitor heavy chain 4): PMID 20481578, 23209523, 24075869, 23658524, 20679402, 23815775
- JUP: PMID 23140024, 21112957, 20480276, 22990842, 20971762, 20237895
- KRIT1: PMID 23591884, 23942337, 22518098, 20377884, 20858431, 21363929
- KRT10: PMID 20599760, 22069505, 19806359, 22216903, 20110677, 21914772
- KRT6B: PMID 23974753, 20036106, 23351997, 23643811, 23503467, 23503467
- LDHA: PMID 20824676, 21823181, 20430220, 19671947, 19671947, 23572974
- LEP: PMID 20619625, 23211060, 23115450, 21119198, 24628786, 23449531
- LNPEP: PMID 21543848, 23416700, 24338965, 22966015, 21243442, 20347903
- LRRK2: PMID 23241745, 23241745, 21806997, 21806997, 24351927, 24351927
- MAPK3: PMID 21454579, 23691096, 21163968, 21163968, 19933278, 23713487
- MCL1: PMID 21953453, 24116134, 24815140, 22730324, 20921992, 23024798
- MMP2: PMID 21760731, 19585658, 23085623, 22654423, 23381602, 20371289
- MMP9: PMID 20111696, 24578133, 21354255, 22654423, 22654423, 24086544
- MPO: PMID 22902565, 22365930, 23803169, 21794086, 22564261, 23013352
- MRPL23 (mitochondrial ribosomal protein L23): PMID 22042085, 21216230, 20808797, 22735532, 23567651, 24672661
- MTG1: PMID 21495629, 21531717, 24778639, 23233849, 21895628, 21084294
- MTOR: PMID 24741065, 20042596, 21428925, 22652809, 23255817, 21561859
- MTR: PMID 23666046, 23300835, 21299528, 20036106, 22079192, 21719699
- NDUFA5: PMID 21568851, 22459692, 21676870, 24763245, 22558413, 22659163
- NFAT5: PMID 20080774, 22992674, 23720348, 23324178, 23324178, 21209322
- NFKB1: PMID 20068038, 20176108, 19933278, 20172312, 20047764, 19394642
- NONO: PMID 24737067, 23717970, 21270823, 24055605, 24055605, 23676788
- NPHS1: PMID 20660598, 23082535, 23073363, 20592243, 24056007, 21391500
- NSG1: PMID 23007395, 19916025, 20655196, 23745637, 20701798, 21830322
- OPTN: PMID 22001695, 23668882, 20661738, 22579978, 21530579, 21530579
- P2RY2: PMID 22498660, 22498660, 22498660, 23691096, 22476940, 21987098
- PABPN1: PMID 21956377, 24083404, 22772983, 22570486, 21964252, 20226184
- PC: PMID 20550580, 23690048, 23098296, 23224321, 21338644, 22109881
- PCNA: PMID 24101496, 21455289, 22331465, 23007395, 20533597, 22902629
- PDX1: PMID 23331010, 21317286, 22509401, 22096607, 22103330, 20637728
- PDXP: PMID 20824676, 22198249, 21600186, 24055001, 20176145, 22422341
- PGD: PMID 23665929, 24327170, 22547037, 22547037, 24140290, 24476027
- PHETA1: PMID 20223216, 19959834, 21763359, 24641104, 21029287, 20154332
- PHOX2B: PMID 22278185, 22278185, 22125732, 21051998, 22829249, 22440308
- PLXNA3: PMID 22522097, 20956591, 20095533, 23224330, 24641104, 23006459
- PMP2: PMID 21325717, 23556749, 23765039, 22112087, 20000722, 20872395
- PNPLA3: PMID 22152320, 24628786, 23449531, 20076942, 23014486, 22141340
- POLD3: PMID 21803997, 21349834, 21237222, 21237222, 19883112, 23468507
- POLD4: PMID 24284316, 23331010, 21807946, 21498515, 23720348, 22847887
- POMC: PMID 21447633, 21211538, 21211538, 21171144, 23696840, 23769031
- POTEF: PMID 20181945, 20026408, 22262062, 22266860, 19945424, 19946124
- PPARG: PMID 20097763, 23475394, 22152320, 20937289, 23896727, 22016384
- PR@: PMID 24846574, 21545127, 24760887, 20975939, 24132393, 22401672
- PRDX2: PMID 23519795, 24614120, 21942374, 22418438, 22398286, 24628911
- PRRT2: PMID 22426212, 21812761, 22699119, 24336654, 22865002, 22089239
- PRSS3: PMID 20656696, 24907326, 20813840, 23074074, 21555355, 21460530
- PTK2B: PMID 22931788, 24449764, 20643654, 21220922, 21220922, 21063101
- PVALB: PMID 21256983, 22301276, 20067251, 21683568, 21296891, 22681513
- RAMP1: PMID 24047872, 20347903, 22435826, 19913063, 19913063, 20188075
- RASGRF1: PMID 20039879, 21731711, 21573979, 24478458, 21429184, 20668692
- REG3A: PMID 22985964, 23639904, 23619164, 22378773, 21398045, 23192044
- REXO1L1P: PMID 22543172, 20815700, 20724314, 22898065, 24082890, 22422511
- RHO: PMID 23362999, 21721517, 22328151, 23696649, 24029580, 22973101
- RHOD: PMID 23476014, 21471193, 22500107, 21683688, 23185520, 24209850
- RNASEH2A: PMID 22025646, 22372722, 22126489, 21640431, 19394642, 21502402
- RNY4: PMID 20206270, 22242915, 21564097, 23720348, 20203631, 24534530
- ROCK1: PMID 20181781, 19916025, 19916025, 21561859, 21561859, 21561859
- RUNX2: PMID 21198212, 20458143, 22741925, 22741925, 24086263, 20560987
- RYR1: PMID 22928916, 22007141, 22007141, 22930804, 23632022, 23632022
- S100A1: PMID 23891091, 23899389, 23899389, 23899389, 21749055, 23745637
- SAR1A: PMID 20578765, 21262517, 24073236, 24438546, 20457124, 20650895
- SGK1: PMID 20110679, 20110679, 21220922, 21220922, 21063101, 22814108
- SGSM3: PMID 22729691, 21732552, 20508139, 21892182, 21830322, 23159055
- SHBG: PMID 23732868, 21754980, 20851062, 24821597, 24020354, 21956570
- SLC16A2: PMID 23592749, 23592749, 21680735, 21671886, 20628049, 20628049
- SLC17A5: PMID 21937808, 22392578, 23102931, 22822619, 21047423, 22081384
- SLC25A20: PMID 22420404, 24369643, 22928916, 22645992, 23665929, 23665929
- SLC43A2: PMID 21511949, 21511949, 21511949, 21055619, 21917917, 23301202
- SLC52A2: PMID 20118235, 23733420, 22364528, 20686338, 24278414, 23770120
- SLC6A3: PMID 24723490, 21209255, 22391117, 24055107, 20808797, 23121119
- SLC7A1: PMID 24451072, 20699560, 19900975, 21693219, 23175903, 20655591
- SOD1 (superoxide dismutase 1): PMID 20971724, 23749971, 21144832, 23286197, 24760083, 20545305
- STAT1: PMID 23698745, 21362620, 24413774, 21303487, 21600055, 24058797
- STAT3: PMID 21622220, 22279540, 22271514, 22271514, 24186864, 20842630
- TACR2: PMID 22961200, 21586576, 22825779, 23815307, 24597855, 22292009
- TAF8: PMID 23202802, 24116139, 23499771, 23283971, 20950625, 22593576
- TAOK1: PMID 22402478, 21556136, 22189444, 19933278, 20966071, 24213609
- TAS2R62P: PMID 24070374, 21631606, 20561507, 23156699, 24399296, 24399296
- TLR4: PMID 21794086, 20510162, 24534530, 20143470, 20143470, 23777984
- TNF: PMID 22699004, 20028391, 20386593, 20386593, 20111721, 20861254
- TP53 (tumor protein p53): PMID 21425280, 21521785, 20601078, 20208557, 20671749, 20671749
- TP63: PMID 21513698, 22242915, 21828055, 22105069, 23595992, 20237148
- TPM3: PMID 24121627, 24121627, 21081492, 24579769, 21560118, 21901142
- TRAF3: PMID 22796679, 23559748, 24730126, 22526243, 20015991, 24205397
- TRAPPC9: PMID 22499784, 20337434, 22472607, 24989301, 21095239, 22364528
- TSC1: PMID 23524264, 20208557, 25089524, 23317201, 24821838, 22229724
- UBE2K: PMID 22531456, 24066166, 21807946, 23115237, 20047764, 20353940
- UBL4A: PMID 24327170, 24140290, 20815700, 21684277, 21167151, 20843149
- USO1: PMID 23348241, 22576240, 21388146, 19694944, 24607279, 23542570
- VEGFA: PMID 21289073, 21321221, 22983304, 23503467, 21887377, 22288304
- VIPR1: PMID 22291440, 22291440, 22025617, 22025617, 22025617, 21111562
- WDTC1: PMID 21643973, 21835658, 24277995, 23055519, 21910419, 22826246
- YWHAG: PMID 21665952, 24478458, 21819378, 22279540, 21482822, 23213356
